POLR1C
Homo sapiens, Enrichr library BioPlex 2017

Set type: proteins that physically interact with the named protein or belong to its complex
Resource: http://bioplex.hms.harvard.edu/

Genes (25):
GPN3, POLR1D, POLR3K, POLR3A, POLR3D, POLR1A, CRCP, POLR3B, ROCK2, POLR3G, POLR1G, POLR2E, POLR3F, POLR3H, POLR3E, POLR2L, RPAP1, POLR3C, POLR3GL, TRMT61B, RRN3, POLR1E, POLR1F, POLR2J, POLR1B
